Organism: Homo sapiens
Source: Enrichr library HuBMAP ASCTplusB augmented 2022
Set type: marker genes of a cell type
Resource: https://hubmapconsortium.github.io/ccf-asct-reporter/

Genes (103):
- CRIM1 (cysteine rich transmembrane BMP regulator 1)
- NXPH2 (neurexophilin 2)
- CREG2 (cellular repressor of E1A stimulated genes 2)
- LY6H (lymphocyte antigen 6 family member H)
- NECAB1 (N-terminal EF-hand calcium binding protein 1)
- DCAF6 (DDB1 and CUL4 associated factor 6)
- RFK (riboflavin kinase)
- MPPED1 (metallophosphoesterase domain containing 1)
- PNOC (prepronociceptin)
- TAC3 (tachykinin precursor 3)
- SOCS5 (suppressor of cytokine signaling 5)
- SST (somatostatin)
- RSPO2 (R-spondin 2)
- NPFFR2 (neuropeptide FF receptor 2)
- KNCN (kinocilin)
- BTBD10 (BTB domain containing 10)
- MAPK1 (mitogen-activated protein kinase 1)
- MOSMO (modulator of smoothened)
- FAM163B (family with sequence similarity 163 member B)
- TAC1 (tachykinin precursor 1)
- PCP4L1 (Purkinje cell protein 4 like 1)
- DSTN (destrin, actin depolymerizing factor)
- GALNTL5 (polypeptide N-acetylgalactosaminyltransferase like 5)
- CAMK1G (calcium/calmodulin dependent protein kinase IG)
- NCKAP1 (NCK associated protein 1)
- PALS1 (protein associated with LIN7 1, MAGUK p55 family member)
- GABRA5 (gamma-aminobutyric acid type A receptor subunit alpha5)
- SERTM1 (serine rich and transmembrane domain containing 1)
- HTR1E (5-hydroxytryptamine receptor 1E)
- PHF24 (PHD finger protein 24)
- SMIM43 (small integral membrane protein 43)
- PPME1 (protein phosphatase methylesterase 1)
- DACH2 (dachshund family transcription factor 2)
- DRD5 (dopamine receptor D5)
- DNM1L (dynamin 1L)
- CTXN3 (cortexin 3)
- LL0XNC01-16G2.1
- KIFAP3 (kinesin associated protein 3)
- CARTPT (CART prepropeptide)
- ATP6V1D (ATPase H+ transporting V1 subunit D)
- BRMS1L (BRMS1 like transcriptional repressor)
- WIF1 (Wnt inhibitory factor 1)
- PNMA5 (PNMA family member 5)
- SCN3B (sodium voltage-gated channel beta subunit 3)
- CBLN4 (cerebellin 4 precursor)
- CDH9 (cadherin 9)
- TAFA2 (TAFA chemokine like family member 2)
- MAP2K4 (mitogen-activated protein kinase kinase 4)
- GLS (glutaminase)
- C1QL2 (complement C1q like 2)
- SYT5 (synaptotagmin 5)
- RNF11 (ring finger protein 11)
- KCTD1 (potassium channel tetramerization domain containing 1)
- LARP6 (La ribonucleoprotein 6, translational regulator)
- CAMK2A (calcium/calmodulin dependent protein kinase II alpha)
- RTN4 (reticulon 4)
- AKTIP (AKT interacting protein)
- NPY (neuropeptide Y)
- NPY5R (neuropeptide Y receptor Y5)
- KCNJ4 (potassium inwardly rectifying channel subfamily J member 4)
- GNB5 (G protein subunit beta 5)
- BDNF (brain derived neurotrophic factor)
- TAFA1 (TAFA chemokine like family member 1)
- TRIM37 (tripartite motif containing 37)
- ATP6V1C1 (ATPase H+ transporting V1 subunit C1)
- SERPINE2 (serpin family E member 2)
- HS6ST3 (heparan sulfate 6-O-sulfotransferase 3)
- CBLN2 (cerebellin 2 precursor)
- RAB6A (RAB6A, member RAS oncogene family)
- VIP (vasoactive intestinal peptide)
- PPP3CB (protein phosphatase 3 catalytic subunit beta)
- PAFAH1B1 (platelet activating factor acetylhydrolase 1b regulatory subunit 1)
- LRTM2 (leucine rich repeat transmembrane protein 2)
- CCK (cholecystokinin)
- MSRB3 (methionine sulfoxide reductase B3)
- DLGAP2 (DLG associated protein 2)
- SSTR3 (somatostatin receptor 3)
- DMRTC1B (DMRT like family C1B)
- PFN2 (profilin 2)
- MCHR2 (melanin concentrating hormone receptor 2)
- DDHD2 (DDHD domain containing 2)
- SMIM10L2B (small integral membrane protein 10 like 2B)
- OPTN (optineurin)
- SPRYD7 (SPRY domain containing 7)
- CCKBR (cholecystokinin B receptor)
- RFPL1 (ret finger protein like 1)
- ASIC2 (acid sensing ion channel subunit 2)
- HTR2A (5-hydroxytryptamine receptor 2A)
- ZCCHC17 (zinc finger CCHC-type containing 17)
- DRD1 (dopamine receptor D1)
- CACNG3 (calcium voltage-gated channel auxiliary subunit gamma 3)
- SERPINI1 (serpin family I member 1)
- OR14I1 (olfactory receptor family 14 subfamily I member 1)
- SUCLA2 (succinate-CoA ligase ADP-forming subunit beta)
- NDFIP2 (Nedd4 family interacting protein 2)
- NKIRAS1 (NFKB inhibitor interacting Ras like 1)
- KIFBP (kinesin family binding protein)
- OSTN (osteocrin)
- EHBP1 (EH domain binding protein 1)
- CRH (corticotropin releasing hormone)
- CERT1 (ceramide transporter 1)
- RS1 (retinoschisin 1)
- CAP2 (cyclase associated actin cytoskeleton regulatory protein 2)

Gene set: Exc L5 THEMIS FGF10 - Brain
